DGIdb Drug Targets 2026
Organism: Homo sapiens
Source: Harmonizome
Sets of proteins targeted by drugs by data aggregation

BISSALICYL FUMARATE: HSD17B10, MAPT
[111IN]DOTA-DLVT: OXTR
MANSC (415-431): GPR55
METHYL 5-[(4-TERT-BUTYLBENZOYL)AMINO]-2H-1,2,4-TRIAZOLE-3-CARBOXYLATE: F12
E1001: SLC5A7
MK-0557: NPY5R
MD-222: CRBN
TAK-071: CHRM1
BIIB021: CARM1, HSP90AB1, HSP90AA1
CASPASE INHIBITOR: DIABLO, IFNA1, CDKN1A
RANITIDINE BISMUTH CITRATE: HRH2
  Complex of ranitidine, trivalent bismuth, and citrate. CAS#128345-62-0. (Chemical Entities of Biological Interest Ontology, CHEBI_77596)
SCH 206272: TACR2, TACR3, TACR1
N-METHYL LTC4: CYSLTR2, CYSLTR1
ELOSULFASE ALFA: GALNS
Α5IA: GABRA3, GABRA5, GABRA2, GABRA1
FENBUTATIN OXIDE: VDR
RHODACYANINE ANALOG MKT-077: HSPA9
GONADOTROPIN, CHORIONIC: LHCGR
COMPOUND 19A [PMID: 24359159]: JAK1, JAK3, JAK2
COMPOUND 58 [PMID: 21273063]: GPR119
COMPOUND 7 [PMID: 22464456]: TXK, ITK, SYK, LCK
COMPOUND 1B [PMID: 16290936]: CTSH, CTSK
7-OXOCALLITRISIC ACID, METHYL ESTER: CYP3A4
HLA-A*0201 RESTRICTED TERT(572Y)/TERT(572) PEPTIDES VACCINE VX-001: TERT
COMPOUND IV [PMID: 29351497]: RGS17
IRAK-1/4 INHIBITOR: IRAK1, IRAK4
DRF 2519: PPARA
THYROTROPIN ALFA: FSHR, TSHR
YOHIMBINE HYDROCHLORIDE: KCNH2
2-(3-BROMOPHENYL)HISTAMINE: HRH4, HRH1
